Organism: Homo sapiens
Source: SMPDB, Enrichment Map gene sets

Genes (18):
ABAT ALDH6A1 ACAT1 DBT BCKDHB ACACA DLD ACSS1 MCEE HIBCH PCCB ACSS3 BCKDHA LDHAL6B MLYCD PCCA ECHS1 ACADM

Pathway: Propanoate Metabolism
Identifier: SMP0000016
